Tropheus moorii: curated Gene Ontology annotations
Source: UniProt-GOA
Evidence codes: ISS sequence or structural similarity

mitochondrial inner membrane (cellular component, GO:0005743)
- mt-cyb (Cytochrome b): located in, ISS
